# MMP17

Organism: Homo sapiens
Source: miEAA, miRTarBase mature

microRNAs (37):
hsa-miR-1226-5p, hsa-miR-1304-5p, hsa-miR-1914-3p, hsa-miR-3135b, hsa-miR-3184-5p, hsa-miR-335-5p, hsa-miR-34a-3p, hsa-miR-3622a-3p, hsa-miR-3622b-3p, hsa-miR-3652, hsa-miR-423-5p, hsa-miR-4290, hsa-miR-4293, hsa-miR-4430, hsa-miR-4433a-3p, hsa-miR-4505, hsa-miR-4633-3p, hsa-miR-4690-3p, hsa-miR-4728-3p, hsa-miR-4768-3p, hsa-miR-4786-5p, hsa-miR-5194, hsa-miR-544b, hsa-miR-5685, hsa-miR-5707,
hsa-miR-5787, hsa-miR-6500-5p, hsa-miR-6734-5p, hsa-miR-6738-5p, hsa-miR-6765-3p, hsa-miR-6769a-3p, hsa-miR-6805-5p, hsa-miR-6834-5p, hsa-miR-6842-3p, hsa-miR-6849-3p, hsa-miR-6874-5p, hsa-miR-7162-3p
